Organism: Canis lupus familiaris
Source: Gene Ontology annotations
Aspect: biological process
Evidence codes: IBA biological aspect of ancestor; IEA electronic annotation; ISS sequence or structural similarity

Genes annotated directly (5):
- EPB41L5 (erythrocyte membrane protein band 4.1 like 5): involved in, IBA
- VEGFA (vascular endothelial growth factor A): involved in, ISS
- EPB41L4B (erythrocyte membrane protein band 4.1 like 4B): involved in, IBA; IEA
- TNFRSF18 (TNF receptor superfamily member 18): involved in, IBA; IEA
- FRMD5 (FERM domain containing 5): involved in, IBA; IEA

Genes annotated directly: involved in, IEA (23):
- ABL1 (ABL proto-oncogene 1, non-receptor tyrosine kinase)
- ATM (ATM serine/threonine kinase)
- CHRD (chordin)
- DSG2 (desmoglein 2)
- DUSP26 (dual specificity phosphatase 26)
- EPHA4 (EPH receptor A4)
- FUT7 (fucosyltransferase 7)
- IBSP (integrin binding sialoprotein)
- IL12A (interleukin 12A)
- IL12B (interleukin 12B)
- ITGAV (integrin subunit alpha V)
- P4HB (prolyl 4-hydroxylase subunit beta)
- PPP3CA (protein phosphatase 3 catalytic subunit alpha)
- PRKD2 (protein kinase D2)
- PTPRJ (protein tyrosine phosphatase receptor type J)
- RHOD (ras homolog family member D)
- STX4 (syntaxin 4)
- TEK (TEK receptor tyrosine kinase)
- TFE3 (transcription factor binding to IGHM enhancer 3)
- TGM2 (transglutaminase 2)
- THY1 (Thy-1 cell surface antigen)
- TNF (tumor necrosis factor)
- TNFSF18 (TNF superfamily member 18)

Further genes annotated to more specific terms (201):
A0A8I3NB07, A0A8I3P4A1, A0A8I3P6S7, A0A8I3P6W8, A0A8I3PB96, A0A8I3PDV7, A0A8I3PTF6, A0A8I3PWS3, A0A8I3Q620, A0A8I3QCF9, A0A8I3QZI7, A0A8I3S0A6, A0A8I3S5W6, ABI3BP, AGR2, AIF1, ALOX5, AMBRA1, ANGPTL6, ANXA1, AP3B1, APOA1, B2M, BMI1, BMP7,
BRD2, CALR, CARD11, CARMIL1, CAV1, CCDC80, CCL21, CCL28, CCR2, CCR7, CD27, CD274, CD276, CD28, CD36, CD40LG, CD47, CD5, CD6, CD80, CD86, CDC42, CDH13, CDK6, CHST2,
CITED2, COL16A1, COL26A1, CRKL, CTNNB1, CTSG, DENND6A, DLA-DQA1, DLA-DRB1, DOCK5, DOCK8, DUSP10, ECM2, EDIL3, EFEMP2, EMILIN1, EMILIN2, EP300, EPHA1, FADD, FBXO38, FERMT1, FERMT2, FGA, FGB,
FGG, FGL1, FGL2, FLOT1, FN1, FOXC2, FOXO3, FOXP3, FSTL3, FUT4, GATA3, GCNT1, GLI3, GSK3A, GSK3B, HAS2, HAVCR2, HLA-DMA, HLA-DMB, HLA-DOA, HLA-DQB2, HMGB1, HSPD1, HSPH1, ICOS,
ICOSLG, IGF2, IGFBP2, IHH, IL12RB1, IL15, IL18, IL1A, IL1B, IL21, IL23A, IL2RA, IL36B, IL4, IL4I1, IL6, ILK, IRAK1, JAK1, JAK2, KLHL22, LCK, LEP, LIF, LIMS1,
LIMS2, LOC119868972, LOC485809, LOC609523, MAGI1, MALT1, MMRN1, MYADM, MYOC, NCK1, NCK2, NEDD9, NFAT5, NFKBIZ, NKAP, NR4A3, OLFM4, PCK1, PDCD1LG2, PDPN, PIEZO1, PKP1, PKP3, PLEKHA2, PLPP3,
PODXL, PRKAA1, PRKCZ, PTK2B, PTPN22, PTPN23, PTPRC, PTPRU, PYCARD, RAC3, RAG1, RARA, RASAL3, RASGRP1, RELA, RELL2, RHOH, RREB1, SART1, SELE, SFRP2, SIRPA, SKAP1, SLAMF1, SMAD7,
SOCS5, SOX12, SOX4, ST3GAL4, SYK, TESK1, TFRC, TGFB1, TGFB2, TGFBR2, TNFRSF13C, TNFSF14, TNFSF4, TRIOBP, TSC1, VAV1, VIT, VSIR, XBP1, YWHAG, ZAP70, ZBTB16, ZBTB7B, ZMIZ1, ZP3,
ZP4

GO term: positive regulation of cell adhesion
Any process that activates or increases the frequency, rate or extent of cell adhesion.
Identifier: GO:0045785
Synonyms: up regulation of cell adhesion; up-regulation of cell adhesion; upregulation of cell adhesion
Parent terms: is a regulation of cell adhesion; is a positive regulation of cellular process
Regulates: positively regulates cell adhesion
Child terms with annotated genes: positive regulation of cell-substrate adhesion (50); positive regulation of cell-cell adhesion (160); positive regulation of cell adhesion mediated by integrin (11)
